# Alexithymia

Organism: Homo sapiens
Source: Harmonizome dataset DISEASES Text-mining Gene-Disease Association Evidence Scores 2025
Set type: disease
Association: gene-disease associations from automated text-mining of biomedical literature
Measurement: association by text-mining

An agnosia that is a deficiency in understanding, processing, or describing emotions. (Human Disease Ontology, DOID_0060131)

Genes (122):
OXT, TMEM278, OSTF1, OXTR, ANKK1, SLC6A4, COMT, POLI, SRSF10, DRD2, PIR, CRH, BDNF, PDYN, ARHGAP32, HTR1A, HTR2A, CRP, POMC, ZNF235, CPZ, TP53AIP1, IL6, CRHR1, MAOA,
ACE, LRTOMT, DRD4, LVRN, CRHR2, TNF, NPY, SLC6A3, SOS1, OPRM1, TAC1, HTR3E, DBH, IL1B, GABRA2, INS, HCRT, CD55, RCC2, GPSM2, NPIPA5, AVPR1A, ARMCX3, H1-1, RTN4,
PNOC, GHRL, HSH2D, CSE1L, AFF1, SHOC2, ARMCX2, CELF4, AMY1B, MAOB, NPIPB11, TPH2, IL2, CPT2, HTR3C, HTR3A, TAS2R38, PTPN11, RFFL, IL10, NR3C1, IL4, NPIPA2, HTR3B, LEP,
CRHBP, C12orf57, PTGIS, CD4, GLS2, HBA1, LZTR1, ARMCX1, ABCB10, H1-5, FKBP5, HBA2, SCX, AVEN, HTR1B, PRL, OPRD1, HBD, PRDM12, KIR3DL2, SHANK3, NELFCD, XKR6, H1-2, KLK4,
HTR2C, IL18, A2ML1, SENP7, CBX8, CEBPD, RD3, SOS2, GC, PRB1, SLC25A3, AVPR1B, TCF20, FAF2, SCOC, CXCL8, TRIM25, SERPING1, PLXNA2, AVP, H2AC20, H2AC18
